Organism: Homo sapiens
Source: Enrichr library DisGeNET
Set type: genes associated with a disease
Resource: https://www.disgenet.org

Genes (121):
ACVR2A, ADGRE5, ADM, AGR2, AKT1, APC, APOBEC1, ARHGAP24, ASAH1, ATF1, BAX, BLM, BMPR1A, BNIP3, BRCA1, BRCA2, CALR, CBL, CBLIF, CCKBR, CD44, CDH1, CDH4, CDKN2A, CEACAM5,
CHEK2, CHGA, CIITA, CLDN4, CREB1, CTNNB1, CXCL12, CXCR4, E2F4, EFNA2, EGF, EGFR, ENG, EPCAM, EPHB2, ERBB2, EWSR1, FADD, FGFR4, FHIT, FHL1, FHL2, FOXO3, GAST, GDF15,
GLP1R, GNL3L, GREM1, GRPR, HBA1, HBA2, HIC1, HMOX1, HOXA1, IL11, IL1B, IQCB1, ISL1, KRAS, KRT20, LGALS1, LILRB1, MAP1LC3A, MAPK7, MIR143, MIR145, MIR17HG, MIR192, MIR21, MLH1,
MLH3, MSH2, MSH3, MSH6, MUC2, MUC5AC, MUTYH, NID2, NTHL1, PDGFRA, PKP3, PMS2, POLD1, POLE, PRDM5, PRR15, PTEN, PTGS2, PTPN12, RAD21, RASSF2, RNF2, RUNX3, SATB1, SDHB,
SDHC, SDHD, SERPINE1, SFRP2, SHH, SLC26A3, SLC6A3, SMAD4, SMAD9, SOX10, SOX17, SPINK1, SPINT1, SRC, ST14, STK11, TLE6, TP53, TP73, VEGFA, WNT2

Set: Gastrointestinal Neoplasms
